# PWWP domain containing (PWWP)

Organism: Homo sapiens
Source: HGNC gene groups

References: PMID:21720545.

Members (20):
- BRD1 (bromodomain containing 1)
- BRPF1 (bromodomain and PHD finger containing 1)
- BRPF3 (bromodomain and PHD finger containing 3)
- DNMT3A (DNA methyltransferase 3 alpha)
- DNMT3B (DNA methyltransferase 3 beta)
- GLYR1 (glyoxylate reductase 1 homolog)
- MBD5 (methyl-CpG binding domain protein 5)
- MSH6 (mutS homolog 6)
- NSD1 (nuclear receptor binding SET domain protein 1)
- NSD2 (nuclear receptor binding SET domain protein 2)
- NSD3 (nuclear receptor binding SET domain protein 3)
- PWWP2A (PWWP domain containing 2A)
- PWWP2B (PWWP domain containing 2B)
- PWWP3A (PWWP domain containing 3A, DNA repair factor)
- PWWP3B (PWWP domain containing 3B)
- PWWP4 (PWWP domain containing 4)
- ZCWPW1 (zinc finger CW-type and PWWP domain containing 1)
- ZCWPW2 (zinc finger CW-type and PWWP domain containing 2)
- ZMYND11 (zinc finger MYND-type containing 11)
- ZMYND8 (zinc finger MYND-type containing 8)

Further genes annotated to more specific terms (5):
- HDGF (heparin binding growth factor)
- HDGFL1 (HDGF like 1)
- HDGFL2 (HDGF like 2)
- HDGFL3 (HDGF like 3)
- PSIP1 (PC4 and SRSF1 interacting protein 1)

Identifier: HGNC group 1147
Child terms with annotated genes: Heparin binding growth factor family (5)
